# regulatory ncRNA-mediated heterochromatin formation

Organism: Schizosaccharomyces pombe
Source: Gene Ontology annotations
Aspect: biological process
Evidence codes: IBA biological aspect of ancestor; IMP mutant phenotype

A heterochromatin formation-based gene silencing process mediated by a regulatory non-coding RNA molecule that occur before the beginning of trancription.

Genes annotated directly (13):
- aes1 (phenazine biosynthesis family protein): involved in, IMP PMID:12034844
- cid12 (poly(A) polymerase Cid12): involved in, IMP PMID:16738311
- ers1 (RNA-silencing factor Ers1): involved in, IMP PMID:18658154
- rdp1 (RNA-directed RNA polymerase (RDRC) Rdp1): involved in, IMP PMID:20062003
- nrl1 (NRDE-2 family protein): involved in, IBA
- arb2 (argonaute binding protein 2): involved in, IBA
- ago1 (argonaute): involved in, IMP PMID:24095277
- cdc20 (DNA polymerase epsilon catalytic subunit Cdc20): involved in, IMP PMID:21725325
- lid2 (Lid2 complex histone demethylase subunit Lid2): involved in, IMP PMID:18957202
- stc1 (CLRC complex-Argonaute linker protein Stc1): involved in, IMP PMID:20211136
- chp2 (heterochromatin (HP1) family chromodomain protein Chp2): involved in, IMP PMID:30110338
- tri1 (CAF1 family ribonuclease): involved in, IMP PMID:24095277
- hrr1 (helicase Hrr1): involved in, IBA

Further genes annotated to more specific terms (19):
arb1 chp1 clr4 cul4 cwf10 dcr1 dsh1 php3 php5 prp10 prp39 raf1 raf2 rbx1 rik1 rpb2 sgf73 swi6 tas3

Identifier: GO:0031048
Synonyms: ncRNA-mediated heterochromatin formation; RNA interference-like chromatin silencing; RNA-dependent heterochromatin formation; RNA-mediated chromatin silencing; RNA-mediated transcriptional silencing; RNAi-directed chromatin silencing
Parent terms: is a regulatory ncRNA-mediated gene silencing; is a heterochromatin formation
Child terms with annotated genes: siRNA-mediated heterochromatin formation (27)
